regulation of lamellipodium morphogenesis
Rattus norvegicus, Gene Ontology annotations

Any process that modulates the frequency, rate or extent of lamellipodium morphogenesis.

Identifier: GO:2000392
Parent terms: is a regulation of cell morphogenesis; is a regulation of lamellipodium organization
Regulates: regulates lamellipodium morphogenesis
Child terms with annotated genes: negative regulation of lamellipodium morphogenesis (3); positive regulation of lamellipodium morphogenesis (6)
Aspect: biological process
Evidence codes: IMP mutant phenotype; ISO sequence orthology; ISS sequence or structural similarity

Genes annotated directly (4):
- Cttn (cortactin): involved in, IMP PMID:18768925
- Vil1 (villin 1): involved in, ISO
- Cd44 (CD44 molecule): involved in, ISS; ISO
- Pdpn (podoplanin): involved in, ISS; ISO

Further genes annotated to more specific terms (7):
- Arpin (actin-related protein 2/3 complex inhibitor)
- Coro1b (coronin 1B)
- Coro1c (coronin 1C)
- Enpp2 (ectonucleotide pyrophosphatase/phosphodiesterase 2)
- Kank1 (KN motif and ankyrin repeat domains 1)
- Rreb1 (ras responsive element binding protein 1)
- Src (SRC proto-oncogene, non-receptor tyrosine kinase)
